Disease: autosomal dominant nocturnal frontal lobe epilepsy 5
Species: Caenorhabditis elegans
Database: Alliance of Genome Resources disease annotations
Description: An autosomal dominant nocturnal frontal lobe epilepsy that has material basis in heterozygous mutation in the KCNT1 gene on chromosome 9q34.
Identifier: DOID:0060686
Synonyms: ENFL5; Epilepsy, Nocturnal Frontal Lobe, 5; Epilepsy, Nocturnal Frontal Lobe, Type 5
Parent terms: is a autosomal dominant nocturnal frontal lobe epilepsy
Evidence codes: IEA electronic annotation

Associated genes (1):
- slo-2 (RCK N-terminal domain-containing protein): implicated via orthology, IEA based on KCNT1 (Hsa)
